# DNA N-glycosylase activity

Organism: Aspergillus nidulans FGSC A4
Source: Gene Ontology annotations
Aspect: molecular function
Evidence codes: IBA biological aspect of ancestor; IEA electronic annotation

Catalysis of the removal of damaged bases by cleaving the N-C1' glycosidic bond between the target damaged DNA base and the deoxyribose sugar. The reaction releases a free base and leaves an apurinic/apyrimidinic (AP) site.

Genes annotated directly (3):
- ANIA_03629 (putative formamidopyrimidine-DNA glycosylase): enables, IBA; IEA
- ANIA_10978 (endonuclease III domain-containing protein): enables, IEA
- ANIA_05479 (mismatch-specific DNA-glycosylase): enables, IEA

Further genes annotated to more specific terms (4):
- ANIA_07435 (uracil-DNA glycosylase)
- ANIA_10840 (endonuclease III domain-containing protein)
- ANIA_06682 (8-oxoguanine glycosylase OGG1)
- alkA (DNA-3-methyladenine glycosylase II)

Identifier: GO:0019104
Synonyms: DNA glycosylase activity
Parent terms: is a hydrolase activity, hydrolyzing N-glycosyl compounds; is a catalytic activity, acting on DNA
Child terms with annotated genes: mismatch base pair DNA N-glycosylase activity (1); oxidized base lesion DNA N-glycosylase activity (4); alkylbase DNA N-glycosylase activity (1); deaminated base DNA N-glycosylase activity (2)
